Organism: Mus musculus
Source: Enrichr library Allen Brain Atlas 10x scRNA 2021
Set type: marker genes of a cell type
Resource: https://portal.brain-map.org/

Up-regulated or higher (65):
Adcyap1r1, Adgrl2, Ankrd24, AW551984, Azi2, Bcl9, Bscl2, C1d, Capza1, Cct5, Chst2, Cisd2, Ctnnbip1, Ctxn2, Cygb, Dusp26, Eif2s3x, Fam199x, Fam3c, Frmpd3, Gemin7, Gfpt1, Gm14295, Gm14305, Gm16083,
Gm1992, Gm48003, Gon4l, Gpsm1, Gsdme, Kantr, Laptm4b, Lrch1, Ltap1, Mageh1, Mirg, Ndn, Nop53, Oprm1, Pde1c, Pfdn4, Pja1, Plxnc1, Podxl2, Pygo1, Rab39a, Rbm4b, Resp18, Rimklb, Rock1,
Shroom2, Spcs2, Spryd7, Tmem126a, Tmem192, Tmem91, Triqk, Txnl1, Ugdh, Vstm2b, Vstm5, Wsb1, Zfp260, Zfp931, Zfp941

Down-regulated or lower (14):
Prkcb, Baiap2, Pcsk2, Ptk2b, A830018L16Rik, Grid1, Csmd3, D430041D05Rik, Sv2b, Klf9, Prickle1, Clstn2, Rasal2, Shank2

Gene list: Mouse 76 Sst
